Disease: hereditary neuropathy with liability to pressure palsies
Species: Rattus norvegicus
Database: Alliance of Genome Resources disease annotations
Description: A neuropathy characterized by autosomal dominant inheritance of peroneal muscle weakness, peripheral neuropathy, hyporeflexia, tomacula, segmental demyelination/remyelination, decreased motor nerve conduction that has material basis in deletion or point mutation of the PMP22 gene on chromosome 17p12.
Identifier: DOID:0060843
Synonyms: compression neuropathy; current pressure-sensitive neuropathy; familial pressure sensitive neuropathy; familial recurrent polyneuropathy; hereditary liability to pressure palsies; hereditary neuropathy with liability to pressure palsy
Parent terms: is a autosomal dominant disease; is a arthrogryposis multiplex congenita; is a motor peripheral neuropathy
Evidence codes: IEA electronic annotation

Associated genes (1):
- Pmp22 (peripheral myelin protein 22): implicated via orthology, IEA based on PMP22 (Hsa), Pmp22 (Mmu)
